nephrotic syndrome type 23
Danio rerio, Alliance of Genome Resources disease annotations

A familial nephrotic syndrome characterized by onset of proteinuria in the first or second decade of life, mesangial hypercellularity, focal segmental glomerulosclerosis, and effacement of podocyte foot processes that has material basis in homozygous or compound heterozygous mutation in the KIRREL1 gene on chromosome 1q23.1.

Identifier: DOID:0112266
Synonyms: KIRREL1-RELATED CONDITION; NPHS23
Parent terms: is a autosomal recessive disease; is a familial nephrotic syndrome
Evidence codes: IEA electronic annotation

Associated genes (2):
- kirrel1a (kirre like nephrin family adhesion molecule 1a): implicated via orthology, IEA based on KIRREL1 (Hsa)
- kirrel1b (kirre like nephrin family adhesion molecule 1b): implicated via orthology, IEA based on KIRREL1 (Hsa)
